Organism: Homo sapiens
Source: DGIdb

Targets (5):
- CYP1A2 (cytochrome P450 family 1 subfamily A member 2): DTC
- CYP2C9 (cytochrome P450 family 2 subfamily C member 9): DTC
- CYP2D6 (cytochrome P450 family 2 subfamily D member 6 (gene/pseudogene)): DTC
- SLC10A1 (solute carrier family 10 member 1): inhibitor; GuideToPharmacology
- TSHR (thyroid stimulating hormone receptor): DTC

Compound: DEXPROPRANOLOL
